Bos sauveli: curated Gene Ontology annotations
Source: UniProt-GOA
Evidence codes: ISS sequence or structural similarity

mitochondrial inner membrane (cellular component, GO:0005743)
- MT-CYB (Cytochrome b): located in, ISS
